Disease: Mouth Diseases
Species: Homo sapiens
Database: DisGeNET, all sources
UMLS: C0026636
Class: Disease or Syndrome

Score 0.3 or more (12):
- BRCA1 (BRCA1 DNA repair associated)
- FANCG (FA complementation group G)
- GSS (glutathione synthetase)
- DNAJA1 (DnaJ heat shock protein family (Hsp40) member A1)
- PTGS2 (prostaglandin-endoperoxide synthase 2)
- S100A12 (S100 calcium binding protein A12)
- CHAF1B (chromatin assembly factor 1 subunit B)
- GDF15 (growth differentiation factor 15)
- CHAF1A (chromatin assembly factor 1 subunit A)
- HSPA14 (heat shock protein family A (Hsp70) member 14)
- DDIT4 (DNA damage inducible transcript 4)
- CYP26B1 (cytochrome P450 family 26 subfamily B member 1)

Score 0.1 to 0.3 (2):
CRP, FGFR1

Score below 0.1, mostly text-mined (3):
MEFV, P2RX5, P2RX5-TAX1BP3
